Organism: Candida albicans SC5314
Source: Candida Genome Database phenotype annotations

Genes whose perturbation gives this phenotype (1):
- CAALFM_CR09100CA (pyridoxine 4-dehydrogenase): null, homozygous diploid, classical genetics PMID:15114480; overexpression, heterozygous diploid, classical genetics PMID:15114480

Phenotype: oxidative stress resistance: normal (menadione)
Parent terms: is a oxidative stress resistance: normal
